microRNA set: phosphotyrosine residue binding (GO:0001784)
Species: Homo sapiens
Database: miEAA, GO Annotations indirect mature

microRNAs (871):
hsa-let-7a-5p, hsa-let-7b-5p, hsa-let-7c-3p, hsa-let-7c-5p, hsa-let-7d-5p, hsa-let-7e-5p, hsa-let-7f-2-3p, hsa-let-7f-5p, hsa-let-7g-5p, hsa-let-7i-5p, hsa-miR-1-3p, hsa-miR-100-5p, hsa-miR-103a-3p, hsa-miR-105-5p, hsa-miR-106a-5p, hsa-miR-106b-3p, hsa-miR-106b-5p, hsa-miR-107, hsa-miR-10a-5p, hsa-miR-10b-5p, hsa-miR-1183, hsa-miR-1184, hsa-miR-1185-1-3p, hsa-miR-1185-2-3p, hsa-miR-1185-5p,
hsa-miR-1202, hsa-miR-1205, hsa-miR-1207-3p, hsa-miR-1208, hsa-miR-122-3p, hsa-miR-122-5p, hsa-miR-1224-3p, hsa-miR-1225-3p, hsa-miR-1225-5p, hsa-miR-122b-5p, hsa-miR-1233-5p, hsa-miR-1234-3p, hsa-miR-1237-3p, hsa-miR-1238-5p, hsa-miR-124-3p, hsa-miR-1245a, hsa-miR-1245b-3p, hsa-miR-1248, hsa-miR-1249-3p, hsa-miR-1249-5p, hsa-miR-1252-5p, hsa-miR-1253, hsa-miR-1255a, hsa-miR-1255b-5p, hsa-miR-1257,
hsa-miR-125a-3p, hsa-miR-125a-5p, hsa-miR-125b-2-3p, hsa-miR-125b-5p, hsa-miR-126-3p, hsa-miR-126-5p, hsa-miR-1260b, hsa-miR-1262, hsa-miR-1267, hsa-miR-127-5p, hsa-miR-1271-5p, hsa-miR-1273h-3p, hsa-miR-1273h-5p, hsa-miR-1277-5p, hsa-miR-128-3p, hsa-miR-1281, hsa-miR-1285-3p, hsa-miR-1285-5p, hsa-miR-1288-5p, hsa-miR-129-1-3p, hsa-miR-129-5p, hsa-miR-1294, hsa-miR-1295b-5p, hsa-miR-1304-3p, hsa-miR-1306-5p,
hsa-miR-130b-5p, hsa-miR-132-3p, hsa-miR-133a-3p, hsa-miR-134-3p, hsa-miR-1343-3p, hsa-miR-1343-5p, hsa-miR-135b-3p, hsa-miR-138-2-3p, hsa-miR-139-5p, hsa-miR-140-3p, hsa-miR-141-3p, hsa-miR-142-3p, hsa-miR-142-5p, hsa-miR-143-3p, hsa-miR-143-5p, hsa-miR-144-3p, hsa-miR-145-5p, hsa-miR-1468-5p, hsa-miR-146a-5p, hsa-miR-146b-5p, hsa-miR-1470, hsa-miR-147a, hsa-miR-148a-3p, hsa-miR-148b-3p, hsa-miR-149-3p,
hsa-miR-149-5p, hsa-miR-150-5p, hsa-miR-152-3p, hsa-miR-1537-5p, hsa-miR-155-3p, hsa-miR-155-5p, hsa-miR-15a-5p, hsa-miR-15b-5p, hsa-miR-16-5p, hsa-miR-17-3p, hsa-miR-17-5p, hsa-miR-181a-5p, hsa-miR-181b-2-3p, hsa-miR-181b-3p, hsa-miR-182-5p, hsa-miR-1827, hsa-miR-183-5p, hsa-miR-185-3p, hsa-miR-186-3p, hsa-miR-186-5p, hsa-miR-188-3p, hsa-miR-18a-3p, hsa-miR-1908-5p, hsa-miR-190a-3p, hsa-miR-1910-3p,
hsa-miR-1912-3p, hsa-miR-1913, hsa-miR-1915-3p, hsa-miR-192-3p, hsa-miR-192-5p, hsa-miR-193a-5p, hsa-miR-193b-3p, hsa-miR-193b-5p, hsa-miR-195-5p, hsa-miR-196a-3p, hsa-miR-196b-5p, hsa-miR-197-3p, hsa-miR-1972, hsa-miR-1976, hsa-miR-19a-3p, hsa-miR-19b-3p, hsa-miR-200a-3p, hsa-miR-200b-3p, hsa-miR-200c-3p, hsa-miR-202-3p, hsa-miR-203a-3p, hsa-miR-203a-5p, hsa-miR-203b-3p, hsa-miR-205-3p, hsa-miR-205-5p,
hsa-miR-2054, hsa-miR-206, hsa-miR-20a-5p, hsa-miR-20b-5p, hsa-miR-21-5p, hsa-miR-211-3p, hsa-miR-2110, hsa-miR-212-5p, hsa-miR-214-3p, hsa-miR-215-5p, hsa-miR-216b-3p, hsa-miR-218-1-3p, hsa-miR-218-5p, hsa-miR-22-3p, hsa-miR-221-3p, hsa-miR-221-5p, hsa-miR-222-3p, hsa-miR-223-5p, hsa-miR-224-3p, hsa-miR-224-5p, hsa-miR-2276-5p, hsa-miR-2355-3p, hsa-miR-2355-5p, hsa-miR-23a-3p, hsa-miR-23a-5p,
hsa-miR-23b-3p, hsa-miR-23b-5p, hsa-miR-24-3p, hsa-miR-2467-3p, hsa-miR-25-3p, hsa-miR-26a-1-3p, hsa-miR-26a-5p, hsa-miR-26b-5p, hsa-miR-27a-3p, hsa-miR-27b-3p, hsa-miR-2861, hsa-miR-296-3p, hsa-miR-298, hsa-miR-29a-3p, hsa-miR-29b-2-5p, hsa-miR-29b-3p, hsa-miR-302a-3p, hsa-miR-302a-5p, hsa-miR-302b-3p, hsa-miR-302c-3p, hsa-miR-302d-3p, hsa-miR-302e, hsa-miR-3065-5p, hsa-miR-3074-5p, hsa-miR-30a-3p,
hsa-miR-30a-5p, hsa-miR-30b-3p, hsa-miR-30b-5p, hsa-miR-30c-1-3p, hsa-miR-30c-2-3p, hsa-miR-30c-5p, hsa-miR-30d-3p, hsa-miR-30d-5p, hsa-miR-30e-3p, hsa-miR-31-3p, hsa-miR-31-5p, hsa-miR-3120-3p, hsa-miR-3121-5p, hsa-miR-3122, hsa-miR-3126-5p, hsa-miR-3130-5p, hsa-miR-3133, hsa-miR-3134, hsa-miR-3135b, hsa-miR-3136-3p, hsa-miR-3140-3p, hsa-miR-3147, hsa-miR-3150a-3p, hsa-miR-3151-5p, hsa-miR-3153,
hsa-miR-3155a, hsa-miR-3155b, hsa-miR-3158-5p, hsa-miR-3159, hsa-miR-3163, hsa-miR-3173-3p, hsa-miR-3175, hsa-miR-3178, hsa-miR-3179, hsa-miR-3182, hsa-miR-3184-5p, hsa-miR-3187-3p, hsa-miR-3187-5p, hsa-miR-3190-5p, hsa-miR-3192-5p, hsa-miR-3194-3p, hsa-miR-3194-5p, hsa-miR-3199, hsa-miR-32-5p, hsa-miR-3202, hsa-miR-320a-3p, hsa-miR-320b, hsa-miR-320c, hsa-miR-320d, hsa-miR-324-3p,
hsa-miR-328-5p, hsa-miR-329-3p, hsa-miR-330-3p, hsa-miR-331-3p, hsa-miR-335-5p, hsa-miR-337-5p, hsa-miR-33a-5p, hsa-miR-33b-5p, hsa-miR-340-5p, hsa-miR-342-3p, hsa-miR-342-5p, hsa-miR-346, hsa-miR-34a-5p, hsa-miR-34b-3p, hsa-miR-34c-5p, hsa-miR-3529-3p, hsa-miR-3605-5p, hsa-miR-3609, hsa-miR-361-3p, hsa-miR-3612, hsa-miR-3613-3p, hsa-miR-3619-3p, hsa-miR-3619-5p, hsa-miR-362-3p, hsa-miR-3620-3p,
hsa-miR-3621, hsa-miR-3622a-3p, hsa-miR-3622b-3p, hsa-miR-3622b-5p, hsa-miR-363-3p, hsa-miR-3652, hsa-miR-3658, hsa-miR-365a-3p, hsa-miR-365a-5p, hsa-miR-365b-5p, hsa-miR-3662, hsa-miR-3663-5p, hsa-miR-3664-3p, hsa-miR-3667-5p, hsa-miR-367-3p, hsa-miR-367-5p, hsa-miR-3672, hsa-miR-3674, hsa-miR-3675-5p, hsa-miR-3678-3p, hsa-miR-3679-5p, hsa-miR-3680-3p, hsa-miR-3681-5p, hsa-miR-3689a-3p, hsa-miR-3689b-3p,
hsa-miR-3689c, hsa-miR-3692-3p, hsa-miR-370-3p, hsa-miR-3714, hsa-miR-371a-5p, hsa-miR-371b-3p, hsa-miR-371b-5p, hsa-miR-372-3p, hsa-miR-372-5p, hsa-miR-373-3p, hsa-miR-373-5p, hsa-miR-376a-3p, hsa-miR-376b-3p, hsa-miR-376c-3p, hsa-miR-377-5p, hsa-miR-378a-3p, hsa-miR-378a-5p, hsa-miR-383-3p, hsa-miR-383-5p, hsa-miR-384, hsa-miR-3908, hsa-miR-3912-5p, hsa-miR-3913-5p, hsa-miR-3915, hsa-miR-3919,
hsa-miR-3924, hsa-miR-3925-5p, hsa-miR-3926, hsa-miR-3928-3p, hsa-miR-3929, hsa-miR-3934-5p, hsa-miR-3936, hsa-miR-3941, hsa-miR-3942-5p, hsa-miR-3944-5p, hsa-miR-3972, hsa-miR-3974, hsa-miR-410-3p, hsa-miR-411-5p, hsa-miR-423-3p, hsa-miR-423-5p, hsa-miR-424-5p, hsa-miR-425-3p, hsa-miR-425-5p, hsa-miR-4252, hsa-miR-4260, hsa-miR-4263, hsa-miR-4269, hsa-miR-4270, hsa-miR-4271,
hsa-miR-4279, hsa-miR-4282, hsa-miR-4284, hsa-miR-429, hsa-miR-4290, hsa-miR-4292, hsa-miR-4294, hsa-miR-4300, hsa-miR-4308, hsa-miR-4310, hsa-miR-4311, hsa-miR-4313, hsa-miR-4317, hsa-miR-432-5p, hsa-miR-4320, hsa-miR-4325, hsa-miR-433-3p, hsa-miR-4418, hsa-miR-4420, hsa-miR-4421, hsa-miR-4425, hsa-miR-4429, hsa-miR-4430, hsa-miR-4433a-3p, hsa-miR-4435,
hsa-miR-4436a, hsa-miR-4438, hsa-miR-4441, hsa-miR-4446-5p, hsa-miR-4447, hsa-miR-4452, hsa-miR-4454, hsa-miR-4457, hsa-miR-4458, hsa-miR-4463, hsa-miR-4469, hsa-miR-4472, hsa-miR-4476, hsa-miR-4477a, hsa-miR-4478, hsa-miR-448, hsa-miR-4480, hsa-miR-4481, hsa-miR-4482-5p, hsa-miR-4486, hsa-miR-4487, hsa-miR-4492, hsa-miR-4493, hsa-miR-4498, hsa-miR-4500,
hsa-miR-4505, hsa-miR-4508, hsa-miR-450a-1-3p, hsa-miR-450a-2-3p, hsa-miR-450b-3p, hsa-miR-4510, hsa-miR-4511, hsa-miR-4519, hsa-miR-452-3p, hsa-miR-452-5p, hsa-miR-4524a-5p, hsa-miR-4524b-3p, hsa-miR-4524b-5p, hsa-miR-4525, hsa-miR-4528, hsa-miR-4534, hsa-miR-455-3p, hsa-miR-455-5p, hsa-miR-4632-3p, hsa-miR-4640-5p, hsa-miR-4641, hsa-miR-4643, hsa-miR-4645-5p, hsa-miR-4646-3p, hsa-miR-4649-3p,
hsa-miR-4651, hsa-miR-4652-3p, hsa-miR-4659a-3p, hsa-miR-4659b-3p, hsa-miR-466, hsa-miR-4664-5p, hsa-miR-4667-3p, hsa-miR-4668-5p, hsa-miR-4673, hsa-miR-4676-3p, hsa-miR-4676-5p, hsa-miR-4680-3p, hsa-miR-4680-5p, hsa-miR-4683, hsa-miR-4684-5p, hsa-miR-4687-3p, hsa-miR-4690-3p, hsa-miR-4695-5p, hsa-miR-4699-5p, hsa-miR-4700-3p, hsa-miR-4701-3p, hsa-miR-4701-5p, hsa-miR-4703-3p, hsa-miR-4703-5p, hsa-miR-4706,
hsa-miR-4710, hsa-miR-4716-5p, hsa-miR-4717-3p, hsa-miR-4718, hsa-miR-4720-5p, hsa-miR-4722-3p, hsa-miR-4722-5p, hsa-miR-4723-5p, hsa-miR-4724-3p, hsa-miR-4725-3p, hsa-miR-4726-3p, hsa-miR-4726-5p, hsa-miR-4728-5p, hsa-miR-4731-3p, hsa-miR-4733-5p, hsa-miR-4740-3p, hsa-miR-4742-3p, hsa-miR-4745-5p, hsa-miR-4747-5p, hsa-miR-4749-5p, hsa-miR-4751, hsa-miR-4753-5p, hsa-miR-4755-3p, hsa-miR-4755-5p, hsa-miR-4756-3p,
hsa-miR-4758-5p, hsa-miR-4761-5p, hsa-miR-4763-5p, hsa-miR-4766-5p, hsa-miR-4768-3p, hsa-miR-4775, hsa-miR-4776-3p, hsa-miR-4777-3p, hsa-miR-4778-3p, hsa-miR-4778-5p, hsa-miR-4779, hsa-miR-4781-3p, hsa-miR-4781-5p, hsa-miR-4789-3p, hsa-miR-4789-5p, hsa-miR-4790-3p, hsa-miR-4793-3p, hsa-miR-4793-5p, hsa-miR-4796-3p, hsa-miR-4799-3p, hsa-miR-4801, hsa-miR-4802-3p, hsa-miR-484, hsa-miR-485-5p, hsa-miR-486-3p,
hsa-miR-486-5p, hsa-miR-487a-3p, hsa-miR-489-3p, hsa-miR-490-3p, hsa-miR-491-5p, hsa-miR-495-3p, hsa-miR-496, hsa-miR-497-5p, hsa-miR-498-5p, hsa-miR-4999-5p, hsa-miR-5000-3p, hsa-miR-5001-3p, hsa-miR-5001-5p, hsa-miR-5002-3p, hsa-miR-5006-3p, hsa-miR-5006-5p, hsa-miR-5007-5p, hsa-miR-5008-5p, hsa-miR-500b-3p, hsa-miR-501-3p, hsa-miR-5010-3p, hsa-miR-5010-5p, hsa-miR-5011-5p, hsa-miR-502-3p, hsa-miR-503-5p,
hsa-miR-504-3p, hsa-miR-504-5p, hsa-miR-505-3p, hsa-miR-505-5p, hsa-miR-508-5p, hsa-miR-5087, hsa-miR-5089-5p, hsa-miR-509-3-5p, hsa-miR-509-5p, hsa-miR-510-5p, hsa-miR-511-3p, hsa-miR-512-5p, hsa-miR-513b-5p, hsa-miR-5186, hsa-miR-5189-3p, hsa-miR-5189-5p, hsa-miR-518a-5p, hsa-miR-5190, hsa-miR-5193, hsa-miR-5196-3p, hsa-miR-5196-5p, hsa-miR-5197-3p, hsa-miR-5197-5p, hsa-miR-519a-3p, hsa-miR-519d-3p,
hsa-miR-520a-3p, hsa-miR-520b-3p, hsa-miR-520c-3p, hsa-miR-520d-3p, hsa-miR-520d-5p, hsa-miR-520e-3p, hsa-miR-522-3p, hsa-miR-524-5p, hsa-miR-526b-3p, hsa-miR-526b-5p, hsa-miR-527, hsa-miR-532-5p, hsa-miR-541-5p, hsa-miR-542-3p, hsa-miR-544b, hsa-miR-545-3p, hsa-miR-548aa, hsa-miR-548ac, hsa-miR-548ae-3p, hsa-miR-548ah-3p, hsa-miR-548ah-5p, hsa-miR-548aj-3p, hsa-miR-548am-3p, hsa-miR-548ap-3p, hsa-miR-548aq-3p,
hsa-miR-548b-3p, hsa-miR-548bb-3p, hsa-miR-548c-3p, hsa-miR-548d-3p, hsa-miR-548e-5p, hsa-miR-548h-3p, hsa-miR-548j-3p, hsa-miR-548l, hsa-miR-548n, hsa-miR-548s, hsa-miR-548t-3p, hsa-miR-548v, hsa-miR-548x-3p, hsa-miR-548z, hsa-miR-550b-3p, hsa-miR-552-3p, hsa-miR-5572, hsa-miR-558, hsa-miR-5580-3p, hsa-miR-5582-5p, hsa-miR-5586-3p, hsa-miR-5588-5p, hsa-miR-5589-3p, hsa-miR-5590-3p, hsa-miR-5591-3p,
hsa-miR-5591-5p, hsa-miR-564, hsa-miR-5680, hsa-miR-5681a, hsa-miR-5683, hsa-miR-5685, hsa-miR-5688, hsa-miR-5690, hsa-miR-5692b, hsa-miR-5692c, hsa-miR-5693, hsa-miR-5698, hsa-miR-5699-3p, hsa-miR-570-3p, hsa-miR-574-5p, hsa-miR-575, hsa-miR-5787, hsa-miR-580-5p, hsa-miR-583, hsa-miR-588, hsa-miR-593-3p, hsa-miR-603, hsa-miR-605-3p, hsa-miR-605-5p, hsa-miR-6072,
hsa-miR-6077, hsa-miR-608, hsa-miR-6081, hsa-miR-6089, hsa-miR-6090, hsa-miR-612, hsa-miR-6124, hsa-miR-6127, hsa-miR-6128, hsa-miR-6129, hsa-miR-613, hsa-miR-6130, hsa-miR-6131, hsa-miR-6133, hsa-miR-6134, hsa-miR-615-3p, hsa-miR-616-5p, hsa-miR-6165, hsa-miR-619-3p, hsa-miR-622, hsa-miR-624-3p, hsa-miR-627-3p, hsa-miR-628-5p, hsa-miR-631, hsa-miR-640,
hsa-miR-642a-3p, hsa-miR-642a-5p, hsa-miR-642b-3p, hsa-miR-646, hsa-miR-648, hsa-miR-649, hsa-miR-6499-3p, hsa-miR-650, hsa-miR-6507-5p, hsa-miR-6511a-5p, hsa-miR-6512-3p, hsa-miR-6513-3p, hsa-miR-6513-5p, hsa-miR-6514-3p, hsa-miR-6516-5p, hsa-miR-659-3p, hsa-miR-660-3p, hsa-miR-661, hsa-miR-663a, hsa-miR-664b-5p, hsa-miR-665, hsa-miR-670-5p, hsa-miR-6715b-5p, hsa-miR-6717-5p, hsa-miR-6720-5p,
hsa-miR-6721-5p, hsa-miR-6726-3p, hsa-miR-6726-5p, hsa-miR-6727-3p, hsa-miR-6728-3p, hsa-miR-6728-5p, hsa-miR-6729-3p, hsa-miR-6731-5p, hsa-miR-6732-3p, hsa-miR-6733-5p, hsa-miR-6736-5p, hsa-miR-6737-5p, hsa-miR-6739-5p, hsa-miR-6741-3p, hsa-miR-6742-3p, hsa-miR-6742-5p, hsa-miR-6744-5p, hsa-miR-6746-5p, hsa-miR-6747-3p, hsa-miR-6747-5p, hsa-miR-6748-3p, hsa-miR-6752-3p, hsa-miR-6754-5p, hsa-miR-6760-3p, hsa-miR-6760-5p,
hsa-miR-6762-5p, hsa-miR-6763-5p, hsa-miR-6764-5p, hsa-miR-6765-3p, hsa-miR-6767-3p, hsa-miR-6770-5p, hsa-miR-6771-5p, hsa-miR-6773-3p, hsa-miR-6778-3p, hsa-miR-6778-5p, hsa-miR-6779-3p, hsa-miR-6779-5p, hsa-miR-6780a-5p, hsa-miR-6780b-5p, hsa-miR-6782-5p, hsa-miR-6783-3p, hsa-miR-6783-5p, hsa-miR-6785-5p, hsa-miR-6787-3p, hsa-miR-6787-5p, hsa-miR-6788-5p, hsa-miR-6790-3p, hsa-miR-6791-3p, hsa-miR-6791-5p, hsa-miR-6793-3p,
hsa-miR-6795-3p, hsa-miR-6795-5p, hsa-miR-6796-5p, hsa-miR-6797-5p, hsa-miR-6799-5p, hsa-miR-6802-5p, hsa-miR-6806-5p, hsa-miR-6808-5p, hsa-miR-6810-5p, hsa-miR-6811-3p, hsa-miR-6812-5p, hsa-miR-6814-5p, hsa-miR-6815-5p, hsa-miR-6818-3p, hsa-miR-6818-5p, hsa-miR-6819-5p, hsa-miR-6821-3p, hsa-miR-6825-5p, hsa-miR-6826-3p, hsa-miR-6826-5p, hsa-miR-6827-5p, hsa-miR-6829-3p, hsa-miR-6834-5p, hsa-miR-6838-5p, hsa-miR-6840-3p,
hsa-miR-6843-3p, hsa-miR-6845-5p, hsa-miR-6847-3p, hsa-miR-6848-3p, hsa-miR-6849-3p, hsa-miR-6849-5p, hsa-miR-6852-5p, hsa-miR-6857-5p, hsa-miR-6858-3p, hsa-miR-6860, hsa-miR-6861-3p, hsa-miR-6864-3p, hsa-miR-6864-5p, hsa-miR-6865-5p, hsa-miR-6867-5p, hsa-miR-6868-3p, hsa-miR-6870-3p, hsa-miR-6870-5p, hsa-miR-6874-5p, hsa-miR-6875-3p, hsa-miR-6875-5p, hsa-miR-6876-5p, hsa-miR-6878-5p, hsa-miR-6879-3p, hsa-miR-6881-5p,
hsa-miR-6883-5p, hsa-miR-6884-5p, hsa-miR-6885-5p, hsa-miR-6887-3p, hsa-miR-6887-5p, hsa-miR-6888-5p, hsa-miR-6890-3p, hsa-miR-6890-5p, hsa-miR-6891-3p, hsa-miR-6891-5p, hsa-miR-6892-3p, hsa-miR-6893-3p, hsa-miR-6893-5p, hsa-miR-6894-3p, hsa-miR-6895-3p, hsa-miR-6895-5p, hsa-miR-7-1-3p, hsa-miR-7-2-3p, hsa-miR-7-5p, hsa-miR-708-3p, hsa-miR-7106-5p, hsa-miR-7107-5p, hsa-miR-7109-5p, hsa-miR-7111-5p, hsa-miR-7112-5p,
hsa-miR-7113-3p, hsa-miR-7150, hsa-miR-7152-5p, hsa-miR-7153-5p, hsa-miR-7155-3p, hsa-miR-7156-3p, hsa-miR-7157-5p, hsa-miR-7158-3p, hsa-miR-7159-5p, hsa-miR-7160-5p, hsa-miR-7162-3p, hsa-miR-744-5p, hsa-miR-7515, hsa-miR-760, hsa-miR-761, hsa-miR-762, hsa-miR-764, hsa-miR-765, hsa-miR-766-3p, hsa-miR-766-5p, hsa-miR-769-3p, hsa-miR-7703, hsa-miR-7843-3p, hsa-miR-7849-3p, hsa-miR-7851-3p,
hsa-miR-7853-5p, hsa-miR-7854-3p, hsa-miR-7856-5p, hsa-miR-7977, hsa-miR-8052, hsa-miR-8053, hsa-miR-8055, hsa-miR-8065, hsa-miR-8073, hsa-miR-8079, hsa-miR-8082, hsa-miR-8085, hsa-miR-8485, hsa-miR-873-3p, hsa-miR-873-5p, hsa-miR-874-5p, hsa-miR-876-3p, hsa-miR-877-3p, hsa-miR-885-3p, hsa-miR-885-5p, hsa-miR-887-5p, hsa-miR-890, hsa-miR-891a-3p, hsa-miR-892c-3p, hsa-miR-9-3p,
hsa-miR-9-5p, hsa-miR-920, hsa-miR-922, hsa-miR-924, hsa-miR-92a-2-5p, hsa-miR-92a-3p, hsa-miR-92b-3p, hsa-miR-93-5p, hsa-miR-935, hsa-miR-939-3p, hsa-miR-939-5p, hsa-miR-940, hsa-miR-941, hsa-miR-942-5p, hsa-miR-944, hsa-miR-95-5p, hsa-miR-9500, hsa-miR-96-3p, hsa-miR-96-5p, hsa-miR-98-5p, hsa-miR-99b-3p
